Set: Fibromyalgia
Species: Homo sapiens
Database: Harmonizome dataset DISEASES Text-mining Gene-Disease Association Evidence Scores 2025
Description: A chronic disorder of unknown etiology characterized by pain, stiffness, and tenderness in the muscles of neck, shoulders, back, hips, arms, and legs. Other signs and symptoms include headaches, fatigue, sleep disturbances, and painful menstruation. (Experimental Factor Ontology, EFO_0005687)
Set type: disease
Association: gene-disease associations from automated text-mining of biomedical literature
Measurement: association by text-mining

Genes (558):
TAC1, TRPV1, COMT, IL6, OPRM1, CRP, ASIC3, TNF, BDNF, IL1B, LAPTM4A, NGF, POMC, CRH, SCN9A, SLC6A4, TRPA1, IL10, CXCL8, MAOA, LRTOMT, SCN10A, MAOB, KNG1, HTR2A,
IL1A, HTR1A, FMR1, OXT, IL17A, TACR1, IFNG, P2RX3, HTR3A, FOS, TSPO, PDYN, TLR4, IL4, CCL2, SCN11A, NPY, TRPM8, CRHR1, INS, IGF1, FAAH, IL2, PTGS2, LEP,
HTR1B, CYP2D6, HTR3B, TRPV2, IL18, KCNS1, TRPV4, PNOC, CKM, LIPN, CKB, ADRB2, CKMT1B, CKMT2, CD4, GPSM2, ATP12A, ATP4A, ATPSCKMT, MAF, CNR1, GRIN2B, CX3CL1, CCL11, PRTN3,
HCRT, ALB, OSTF1, ACE, TRPV3, PENK, SLC6A2, NR3C1, GPR55, IL13, ASIC2, P2RX4, TAAR1, CACNA1B, SLC6A3, ANK1, NTRK2, DRD2, PRL, TGFB1, TRPM3, CRHR2, AIF1, TRIM21, OPRD1,
IFNA1, CACNA1H, NFKB1, IL5, MYT1L, PTH, UCHL1, NTRK1, SCN3A, GPT, HTR2C, GRM5, ASIC1, CD8A, GDNF, SST, SSB, CXCL10, SERPINA6, HTR3C, HTR1D, NAA60, GRM2, AMY1B, CREB1,
GHRL, SCN1A, NLRP3, CYP1A2, PIEZO2, DRD4, GAL, VIP, ASIC4, TH, HTR3E, PPIG, PRKACG, IDO1, PRKACB, PRKACA, CSF2, CCL4, SLC12A5, SCN4A, S100B, TLR2, HLA-DRB1, GPX5, CYP2C19,
GAD2, PIK3C2A, ESR1, ACE2, TRIM32, MGLL, GPX6, GPR18, GPX8, GPX7, GPX2, CCL3, TGM2, NRXN3, GPX3, SCN8A, CASP1, ADCYAP1, FKBP5, P2RX5, CPZ, CXCL1, CCL5, ADIPOQ, TNFSF13B,
IDO2, POLI, METTL18, OGFR, MMP3, CYP3A4, NAPEPLD, CCK, TOR1A, PCSK5, CX3CR1, IL1R1, HP, MMP9, CYP2C9, REN, SLC1A2, DRD3, DBH, GFAP, IL1RN, LPAR1, MEFV, LTA, SLC18A2,
ESR2, AKT1, ADRA2A, SERPINA1, JUN, NOS1, GRIN2A, GRIA1, KCNA3, IFNA2, CACNA1I, IL15, PXDNL, C3, PXDN, ARTN, ACHE, OGN, TPO, CALCB, IL7, PPARG, CACNA1A, PPARA, CACNA1E,
EDN1, AGT, IFNA17, IFNA5, APP, IFNA14, GCH1, IFNB1, IFNA6, TPH1, DAGLA, MTOR, IFNA16, IFNA21, IFNA10, IFNA7, IFNA8, PPARGC1A, IFNA13, ICAM1, IFNA4, GRIA4, GPT2, MB, CYP2C18,
TNXB, CACNG2, HTR3D, CXCL9, MTHFR, AANAT, IL22, ACTB, CNR2, RETN, TRAM1L1, GAPDH, HTR7, RGS4, CCR2, CNBP, C4A, HMGB1, ADRA1A, CALCRL, IL33, OXTR, ALPL, TNFRSF1A, RETNLB,
GPR119, TALDO1, CALM3, SNCA, TNFSF11, APOE, P2RX2, TLR7, CSF1, STAT3, GHRH, CALML3, COQ9, CCL17, CYP19A1, GH1, CCT5, KCNQ2, HRH1, CACNA1G, NGFR, NTF3, MPO, CXCL11, CALML4,
TG, CALML6, CALML5, PSIP1, IL37, NTS, KCNK2, CALCA, HLA-B, KCNK18, ITGAM, AOC1, TDO2, CASP3, AMIGO3, ADRA1D, GBP1, ARRB2, NPS, DAGLB, ADRB1, SIGMAR1, IL9, HTR2B, OPN4,
NAV1, P2RX7, PVALB, RBFOX3, RAMP1, FOXP3, GABRB3, SLC1A1, GRIN1, PDSS1, MAPT, AVP, IL31, NAAA, PRKCG, BCHE, AMY2B, CACNA1F, SLAMF1, ADRB3, ZNF77, PIK3CB, ASMT, CCL22, PIK3CD,
KCNJ6, MYD88, PIK3CG, AGBL2, MYH14, GC, BCL2, EXD3, CA6, NR3C2, HLA-DQB1, NOS3, EDNRA, FCGR3B, MC1R, SP9, MAPK3, ATF3, FER, CSF3, GATM, SIRT1, SLC17A6, TLR3, SPR,
CACNA1S, CLCN1, PIK3CA, AMY2A, DLG4, NOS2, ACAN, FCGR3A, NTF4, TAAR2, MBP, KRT76, GPER1, RNF123, GAD1, STAMBP, TRH, NPR3, SNAP25, SNRNP70, MOG, TNFRSF10A, KCNA2, CCL24, PIR,
CXCL13, UGT2B7, CD68, DDC, EGF, TRPC5, DNAH8, CAMK2A, COQ8A, GSR, KCNQ3, CMA1, COQ2, TPH2, ASIC5, BGLAP, CXCR2, CTSS, CCR5, VCAM1, JAK2, RAD51B, CD19, IL17F, DGCR8,
CCL28, SCN2A, CYP2B6, GH2, SLC17A7, IL16, HSPA4, LPAR3, HCN2, CXCL5, MECP2, P2RY12, CCL7, TNFRSF11B, NFE2L2, OCLN, KIT, CAV3, COQ7, ORM2, GRM1, CLPB, GPR32, PREP, GLUL,
IRF5, LTF, FN1, ARRB1, CYCS, ADAMTS4, GRIK2, PIEZO1, NPSR1, TLR9, ACR, CD40, GRIN2D, COMP, TAC3, COQ5, IGFBP3, GCG, ERVW-1, HMOX1, ADRA2C, XDH, KCND2, NCAM1, DROSHA,
PTPN22, VGLL1, UCN, RIMS4, FGF3, LRP5, F2, CCL1, SLC35A2, WDFY2, PI15, CACNA1C, DPP4, LGI1, COQ8B, COQ4, COQ6, CSH1, QRFPR, CSH2, SCN5A, RTN1, PON1, CNTNAP2, HMGCR,
ITIH4, FGF7, SLC1A3, PANX1, CYBB, IL3, MSTN, CREM, RPAIN, DRD1, TIMP1, FKBP14, F3, CBR1, CCL8, PRKG1, CXCL12, SOD2, TLR5, TTR, MAPK14, PTX3, GRK2, MMP1, ENPP2,
FNDC5, PCSK1N, FGF5, HDAC4, JAK1, REST, KCNA1, IL17RA, TOR1B, EPO, HLA-DQA1, TACR2, MMP13, KCNJ3, GPR4, RNASEL, FGF18, CXCR3, TNFRSF1B, ACRV1, KCNK10, GPR171, TLR1, MRGPRX2, PTGS1,
B3GAT1, AHR, NAMPT, FGF9, APOH, AMPD1, MMP2, ENO1
